Organism: Homo sapiens
Source: Human Reference Atlas ASCT+B tables
Organ: prostate female

Gene markers (3):
- MFAP5 (microfibril associated protein 5)
- PDGFRA (platelet derived growth factor receptor alpha)
- CXCL14 (C-X-C motif chemokine ligand 14)

Cell type: insterstitial fibroblast of external urethral sphincter, prostate female
Located in: stromal cell of female urethra
